Set: TG(15:0/22:4(7Z,10Z,13Z,16Z)/22:4(7Z,10Z,13Z,16Z))
Species: Homo sapiens
Database: Harmonizome dataset HMDB Metabolites of Enzymes
Link: http://www.hmdb.ca/metabolites/HMDB43589
Set type: metabolite
Association: protein-metabolite associations by manual literature curation
Measurement: association by literature curation

Genes (34):
- APOA1 (apolipoprotein A1)
- APOA4 (apolipoprotein A4)
- APOA5 (apolipoprotein A5)
- APOB (apolipoprotein B)
- APOC3 (apolipoprotein C3)
- APOE (apolipoprotein E)
- CD36 (CD36 molecule (CD36 blood group))
- CEL (carboxyl ester lipase)
- CES1 (carboxylesterase 1)
- CETP (cholesteryl ester transfer protein)
- CPT1A (carnitine palmitoyltransferase 1A)
- CPT1B (carnitine palmitoyltransferase 1B)
- CPT2 (carnitine palmitoyltransferase 2)
- DGAT1 (diacylglycerol O-acyltransferase 1)
- DGAT2 (diacylglycerol O-acyltransferase 2)
- LIPA (lipase A, lysosomal acid type)
- LIPC (lipase C, hepatic type)
- LIPE (lipase E, hormone sensitive type)
- LIPF (lipase F, gastric type)
- LIPG (lipase G, endothelial type)
- LPL (lipoprotein lipase)
- MGLL (monoglyceride lipase)
- MOGAT1 (monoacylglycerol O-acyltransferase 1)
- MOGAT2 (monoacylglycerol O-acyltransferase 2)
- MOGAT3 (monoacylglycerol O-acyltransferase 3)
- MTTP (microsomal triglyceride transfer protein)
- P4HB (prolyl 4-hydroxylase subunit beta)
- PLB1 (phospholipase B1)
- PNLIP (pancreatic lipase)
- PNLIPRP1 (pancreatic lipase related protein 1)
- PNLIPRP2 (pancreatic lipase related protein 2 (gene/pseudogene))
- PNPLA3 (patatin like domain 3, 1-acylglycerol-3-phosphate O-acyltransferase)
- PNPLA4 (patatin like domain 4, phospholipase and triacylglycerol lipase)
- SLC27A1 (solute carrier family 27 member 1)
